GO0046978 tap1 binding
Homo sapiens, miEAA, miRWalk GO mature

microRNAs (10):
- hsa-miR-100-5p
- hsa-miR-18a-3p
- hsa-miR-210-3p
- hsa-miR-26a-5p
- hsa-miR-30a-5p
- hsa-miR-324-3p
- hsa-miR-335-5p
- hsa-miR-346
- hsa-miR-7-5p
- hsa-miR-744-5p
